Organism: Homo sapiens
Source: Enrichr library BioPlex 2017
Set type: proteins that physically interact with the named protein or belong to its complex
Resource: http://bioplex.hms.harvard.edu/

Genes (14):
OSMR, MAS1, TGFBR2, HAVCR2, LAMP3, LPAR6, IL13RA2, LAMP2, LRRIQ1, SLC15A1, IL4R, IFNGR1, MANSC1, APLNR

Gene set: JAK1
